Relations of Homo sapiens MYO3B in curated interaction databases, through Pathway Commons

MYO3B interacts with AKAP8L (IntAct/BioGRID) [PMID 32707033]; ANLN (BioGRID) [PMID 31586073]; APOD (IntAct/BioGRID) [PMID 32707033]; ATP6V1A (IntAct) [PMID 21674799]; ATP6V1B1 (BioGRID) [PMID 21674799]; C1QBP (IntAct/BioGRID) [PMID 32707033]; C7orf50 (IntAct/BioGRID) [PMID 32707033]; CALU (IntAct/BioGRID) [PMID 32707033]; CDC73 (BioGRID) [PMID 27462432]; CHCHD2P9 (IntAct) [PMID 32707033]; DDB1 (IntAct/BioGRID) [PMID 32707033]; DDX54 (IntAct/BioGRID) [PMID 32707033]; DHFR (BioGRID) [PMID 33961781]; DHX30 (IntAct/BioGRID) [PMID 32707033]; DNAJB1 (IntAct/BioGRID) [PMID 32707033]; ELP1 (IntAct/BioGRID) [PMID 32707033]; ESR2 (IntAct) [PMID 21182203]; FKBP8 (IntAct/BioGRID) [PMID 32707033]; GRB2 (IntAct) [PMID 12577067]; HSP90AA1 (IntAct/BioGRID) [PMID 22939624, 32707033]; HSP90AB1 (IntAct/BioGRID) [PMID 22939624, 32707033]; KIF14 (BioGRID) [PMID 31586073]; KIF20A (BioGRID) [PMID 31586073]; KL (IntAct/BioGRID) [PMID 32707033]; KRI1 (IntAct/BioGRID) [PMID 32707033].
MYO3B interacts with LBR (IntAct/BioGRID) [PMID 32707033]; MRPS11 (IntAct/BioGRID) [PMID 32707033]; MRPS15 (IntAct/BioGRID) [PMID 32707033]; MRPS18B (IntAct/BioGRID) [PMID 32707033]; MRPS28 (IntAct/BioGRID) [PMID 32707033]; MRPS31 (IntAct/BioGRID) [PMID 32707033]; MRPS34 (IntAct/BioGRID) [PMID 32707033]; MYL12B (BioGRID) [PMID 33961781]; NOC2L (IntAct/BioGRID) [PMID 32707033]; OPALIN (BioGRID) [PMID 33961781]; PIH1D1 (IntAct/BioGRID) [PMID 32707033]; PTCD3 (IntAct/BioGRID) [PMID 32707033]; RCN2 (IntAct/BioGRID) [PMID 32707033]; RNF123 (BioGRID) [PMID 29676528]; RPAP3 (IntAct/BioGRID) [PMID 32707033]; RRP1B (IntAct/BioGRID) [PMID 32707033]; SIRT1 (IntAct/BioGRID) [PMID 32707033]; SMPX (BioGRID) [PMID 32707033]; STUB1 (IntAct/BioGRID) [PMID 32707033]; SUGT1 (IntAct/BioGRID) [PMID 32707033]; TFCP2 (BioGRID) [PMID 31501420]; TNNC1 (BioGRID) [PMID 33961781]; UNC45A (IntAct/BioGRID) [PMID 32707033]; USP9X (IntAct/BioGRID) [PMID 32707033]; YAP1 (BioGRID) [PMID 31501420].